Organism: Homo sapiens
Source: Harmonizome dataset Reactome Pathways 2014
Set type: pathway

Genes (78):
- ACSS1 (acyl-CoA synthetase short chain family member 1)
- ACSS2 (acyl-CoA synthetase short chain family member 2)
- ADH1A (alcohol dehydrogenase 1A (class I), alpha polypeptide)
- ADH1B (alcohol dehydrogenase 1B (class I), beta polypeptide)
- ADH1C (alcohol dehydrogenase 1C (class I), gamma polypeptide)
- ADH4 (alcohol dehydrogenase 4 (class II), pi polypeptide)
- ADH6 (alcohol dehydrogenase 6 (class V))
- ADH7 (alcohol dehydrogenase 7 (class IV), mu or sigma polypeptide)
- ALDH1A1 (aldehyde dehydrogenase 1 family member A1)
- ALDH2 (aldehyde dehydrogenase 2 family member)
- CYP11A1 (cytochrome P450 family 11 subfamily A member 1)
- CYP11B1 (cytochrome P450 family 11 subfamily B member 1)
- CYP11B2 (cytochrome P450 family 11 subfamily B member 2)
- CYP17A1 (cytochrome P450 family 17 subfamily A member 1)
- CYP19A1 (cytochrome P450 family 19 subfamily A member 1)
- CYP1A1 (cytochrome P450 family 1 subfamily A member 1)
- CYP1A2 (cytochrome P450 family 1 subfamily A member 2)
- CYP1B1 (cytochrome P450 family 1 subfamily B member 1)
- CYP21A2 (cytochrome P450 family 21 subfamily A member 2)
- CYP24A1 (cytochrome P450 family 24 subfamily A member 1)
- CYP26A1 (cytochrome P450 family 26 subfamily A member 1)
- CYP26B1 (cytochrome P450 family 26 subfamily B member 1)
- CYP26C1 (cytochrome P450 family 26 subfamily C member 1)
- CYP27A1 (cytochrome P450 family 27 subfamily A member 1)
- CYP27B1 (cytochrome P450 family 27 subfamily B member 1)
- CYP2A13 (cytochrome P450 family 2 subfamily A member 13)
- CYP2A6 (cytochrome P450 family 2 subfamily A member 6)
- CYP2A7 (cytochrome P450 family 2 subfamily A member 7)
- CYP2B6 (cytochrome P450 family 2 subfamily B member 6)
- CYP2C18 (cytochrome P450 family 2 subfamily C member 18)
- CYP2C19 (cytochrome P450 family 2 subfamily C member 19)
- CYP2C8 (cytochrome P450 family 2 subfamily C member 8)
- CYP2C9 (cytochrome P450 family 2 subfamily C member 9)
- CYP2D6 (cytochrome P450 family 2 subfamily D member 6 (gene/pseudogene))
- CYP2E1 (cytochrome P450 family 2 subfamily E member 1)
- CYP2F1 (cytochrome P450 family 2 subfamily F member 1)
- CYP2J2 (cytochrome P450 family 2 subfamily J member 2)
- CYP2R1 (cytochrome P450 family 2 subfamily R member 1)
- CYP2S1 (cytochrome P450 family 2 subfamily S member 1)
- CYP2U1 (cytochrome P450 family 2 subfamily U member 1)
- CYP2W1 (cytochrome P450 family 2 subfamily W member 1)
- CYP39A1 (cytochrome P450 family 39 subfamily A member 1)
- CYP3A4 (cytochrome P450 family 3 subfamily A member 4)
- CYP3A43 (cytochrome P450 family 3 subfamily A member 43)
- CYP3A5 (cytochrome P450 family 3 subfamily A member 5)
- CYP3A7 (cytochrome P450 family 3 subfamily A member 7)
- CYP46A1 (cytochrome P450 family 46 subfamily A member 1)
- CYP4A11 (cytochrome P450 family 4 subfamily A member 11)
- CYP4A22 (cytochrome P450 family 4 subfamily A member 22)
- CYP4B1 (cytochrome P450 family 4 subfamily B member 1)
- CYP4F11 (cytochrome P450 family 4 subfamily F member 11)
- CYP4F12 (cytochrome P450 family 4 subfamily F member 12)
- CYP4F2 (cytochrome P450 family 4 subfamily F member 2)
- CYP4F22 (cytochrome P450 family 4 subfamily F member 22)
- CYP4F3 (cytochrome P450 family 4 subfamily F member 3)
- CYP4F8 (cytochrome P450 family 4 subfamily F member 8)
- CYP51A1 (cytochrome P450 family 51 subfamily A member 1)
- CYP7A1 (cytochrome P450 family 7 subfamily A member 1)
- CYP7B1 (cytochrome P450 family 7 subfamily B member 1)
- CYP8B1 (cytochrome P450 family 8 subfamily B member 1)
- FDX1 (ferredoxin 1)
- FDX2 (ferredoxin 2)
- FDXR (ferredoxin reductase)
- FMO1 (flavin containing dimethylaniline monoxygenase 1)
- FMO2 (flavin containing dimethylaniline monoxygenase 2)
- FMO3 (flavin containing dimethylaniline monoxygenase 3)
- MAOA (monoamine oxidase A)
- MAOB (monoamine oxidase B)
- NCOA1 (nuclear receptor coactivator 1)
- NCOA2 (nuclear receptor coactivator 2)
- NR1H4 (nuclear receptor subfamily 1 group H member 4)
- PAOX (polyamine oxidase)
- POMC (proopiomelanocortin)
- PTGIS (prostaglandin I2 synthase)
- PTGS1 (prostaglandin-endoperoxide synthase 1)
- RXRA (retinoid X receptor alpha)
- SMOX (spermine oxidase)
- TBXAS1 (thromboxane A synthase 1)

Set: Defective FMO3 causes Trimethylaminuria (TMAU)
